Organism: Gallus gallus
Source: Gene Ontology annotations
Aspect: molecular function
Evidence codes: IEA electronic annotation

Genes annotated directly (1):
- MOCS2 (molybdenum cofactor synthesis 2): contributes to, IEA | enables, IEA

GO term: molybdopterin synthase activity
Catalysis of the conversion of precursor Z to molybdopterin, the final step in molybdopterin biosynthesis.
Identifier: GO:0030366
Parent terms: is a sulfurtransferase activity
